Factor: MAFG (MAF bZIP transcription factor G)
Organism: Homo sapiens
Source: GTRD 20.06
Method: at least one ChIP-seq meta-cluster of the factor in the promoter, -1000 to +100 bp from the transcription start site

Bound genes (2285):
ABCA15P, ABCA17P, ABCA3, ABCA5, ABCB11, ABCB9, ABCC3, ABCC5, ABCC5-AS1, ABCC8, ABCF3, ABHD12, ABHD16A, ABI2, AC000035.1, AC002064.2, AC002101.1, AC004160.1, AC004471.1, AC004702.1, AC004982.1, AC005280.1, AC005381.1, AC005616.1, AC005703.1,
AC005899.8, AC006058.3, AC006116.4, AC006159.2, AC006369.2, AC006974.1, AC007038.2, AC007064.2, AC007308.1, AC007495.1, AC007663.3, AC007923.1, AC008063.2, AC008280.3, AC008588.1, AC009035.1, AC009133.2, AC009318.2, AC009951.5, AC010105.1, AC010327.5, AC010333.3, AC010504.1, AC010834.1, AC012055.1,
AC012501.2, AC012557.1, AC012676.3, AC013549.4, AC015911.2, AC015917.2, AC016257.1, AC016526.4, AC017002.1, AC018521.3, AC018638.7, AC018755.1, AC018755.4, AC020551.1, AC021351.1, AC021422.1, AC022001.2, AC022400.4, AC022509.4, AC023137.1, AC023510.1, AC024475.1, AC024651.2, AC025287.3, AC025947.1,
AC026191.1, AC026367.2, AC026471.4, AC026803.2, AC027288.1, AC027801.3, AC044839.2, AC051619.8, AC061975.1, AC068790.3, AC073288.1, AC073314.1, AC073342.2, AC073530.1, AC074029.3, AC078795.1, AC078850.2, AC078852.2, AC079305.1, AC079801.1, AC080013.4, AC082651.4, AC083900.1, AC087190.2, AC087362.1,
AC087521.3, AC087623.2, AC090206.1, AC091167.5, AC091271.1, AC092130.1, AC092171.4, AC093424.1, AC093512.1, AC095057.2, AC096992.2, AC099482.1, AC103702.1, AC104463.1, AC104653.2, AC104777.1, AC105105.3, AC106744.2, AC109462.1, AC113418.1, AC114489.1, AC120042.1, AC123595.2, AC123912.2, AC126175.2,
AC126177.3, AC131934.1, AC132872.3, AC135279.4, AC139493.2, AC139887.1, AC217774.2, AC243585.2, AC243965.2, AC244034.2, AC245014.3, ACAA2P1, ACAP3, ACAT1, ACIN1, ACOX2, ACSF2, ACSL6, ACSM4, ACTB, ACTR1B, ACTR3C, ACVR1, ADAM12, ADAM28,
ADAM9, ADAMTS2, ADD2, ADD3, ADGRE1, ADH4, ADORA1, ADORA3, ADPGK-AS1, ADRM1, AF111167.1, AFG1L, AFG2B, AFG3L2, AFP, AGBL4, AGL, AGPAT1, AGPAT3, AGTRAP, AHCTF1, AHCYL1, AHSG, AIFM2, AK5,
AKNA, AKR1B1, AKR1B10, AKR1C3, AL022067.1, AL022313.4, AL031118.1, AL035427.1, AL121906.1, AL132657.1, AL133330.1, AL138767.1, AL138900.1, AL139099.1, AL139237.1, AL157392.4, AL161937.1, AL162274.1, AL162311.3, AL162591.2, AL163051.2, AL354696.1, AL354977.1, AL360268.1, AL360270.3,
AL365205.3, AL390962.1, AL392046.1, AL450468.2, AL451070.1, AL451137.2, AL589642.2, AL596188.1, AL645941.1, ALDH1A2, ALDH1L1, ALDH3A2, ALDOA, ALG2, ALKBH3, ALKBH3-AS1, ALKBH8, ALX3, ALYREF, AMBP, AMBRA1, AMPD3, ANGPT1, ANGPTL6, ANK2,
ANK3, ANKRD1, ANKRD13A, ANKRD13C, ANKRD17, ANKRD33BP1, ANKRD40, ANKRD61, ANKS1B, ANKUB1, ANO10, ANTXR2, ANXA1, ANXA3, AP001043.1, AP001180.2, AP001267.4, AP001972.2, AP002008.1, AP003064.1, AP003419.3, AP003469.3, AP004609.1, AP006545.2, AP1AR,
AP2A2, AP4E1, APBB1IP, API5, APOBEC3A, APOC1, APOL2, APOL4, APOO, APPL2, ARHGAP17, ARHGAP19, ARHGAP19-SLIT1, ARHGAP25, ARHGAP26, ARHGEF10, ARHGEF2, ARHGEF3, ARHGEF6, ARHGEF9, ARID1B, ARIH2, ARL5A, ARPC1A, ARRDC3,
ARRDC3-AS1, ART3, ASB8, ASB9, ASCC1, ASCC2, ASPM, ASPSCR1, ATAD5, ATF6B, ATF7IP, ATM, ATMIN, ATP1B1, ATP2A2, ATP2B4, ATP2C1, ATP5PBP8, ATP6V0A1, ATPAF2, AXIN2, B4GALNT1, B4GALT6, BACH2, BAG1,
BAIAP2, BATF2, BAZ2A, BCAN-AS2, BCAS2, BCAT1, BCAT2, BCKDHB, BCL2L11, BCL2L13, BCL3, BCL6, BCL9, BCL9L, BCYRN1, BEND6, BEND7, BHLHE40-AS1, BICD1, BIN1, BLMH, BLOC1S2, BNIP1, BNIP2, BOC,
BPGM, BPNT1, BPTF, BRD2, BRD7, BRD9, BRF2, BTBD19, BTBD9, BTN2A2, BTN3A1, BTN3A2, BTN3A3, C11orf40, C11orf71, C14orf93, C15orf61, C17orf114, C1orf198, C1QC, C1S, C21orf58, C22orf46P, C2CD3, C2orf68,
C3AR1, CACNA1B-AS2, CACNA1D, CALCOCO2, CALN1, CALU, CAND1, CANX, CAPN2, CAPS2, CARD8, CARD8-AS1, CARHSP1, CASKIN2, CASP4, CASS4, CASTOR3P, CAV2-DT, CBR3-AS1, CBX5, CBX6, CCDC102B, CCDC12, CCDC150, CCDC158,
CCDC159, CCDC162P, CCDC34, CCDC66, CCDC73, CCDC80, CCDC86, CCKAR, CCL26, CCR3, CCSER2, CCT6A, CCT6B, CD163L1, CD2AP, CD59, CD80, CDC20B, CDC42BPB, CDH18-AS1, CDK11A, CDK14, CDK19, CDK5RAP2, CDKL1,
CDKN2C, CDRT8, CDV3, CDYL, CELF1, CEP192P1, CEP350, CEPT1, CFAP299, CFAP69, CFAP74, CFDP1, CFLAR, CFLAR-AS1, CHCHD2P1, CHD2, CHD4, CHID1, CHIT1, CHMP3, CHMP3-AS1, CHODL, CHRNA6, CIBAR1, CLASP1,
CLCF1, CLCN3, CLDN14-AS1, CLDN5, CLDND1-AS1, CLEC1B, CLEC2B, CLEC3B, CLIC1, CLIC2, CLIP1, CLIP4, CLN5, CLN8, CLPB, CLPX, CLTC, CLTCL1, CLUL1, CMAS, CNOT10, CNOT7, CNRIP1, CNTNAP2, CNTRL,
COL16A1, COL18A1-AS2, COLQ, COPS3, COQ8B, CORIN-AS1, COTL1, COX16, COX20, COX6B1P6, CP, CPA6, CPAP, CPEB1, CPEB4, CPNE4, CREB3L1, CREBZF, CRIM1, CRISP1, CRK, CROCC, CRPPA, CRPPA-AS1, CRTAP,
CRTC3, CRYBA2, CRYGS, CRYM, CS, CSF1, CSNK1G1, CTDSPL2, CTNNA2, CTNNA3, CTNND1, CTTN, CTTNBP2, CUL4B, CUX1, CUZD1, CWC25, CXCL13, CXCL8, CXXC1P1, CYB561, CYP19A1, CYP1B1-AS1, CYP2R1, CYP4F3,
CYRIB, CYTH1, CYTH3, CYYR1-AS1, DAB2, DAXX, DBF4B, DCAF10, DCAF5, DCDC1, DCP1A, DDX42, DDX43P3, DDX5, DDX56, DDX59, DEAF1, DENND3, DENND4C, DENND5B, DENND6A, DENR, DERA, DET1, DGAT2L6,
DGCR6L, DGKG, DGLUCY, DGUOK, DHFR2, DHRS2, DHRS9, DHX58, DHX8, DIPK1A, DLEU1-AS1, DLGAP1-AS6, DLGAP4, DLST, DMAC2L, DMBX1, DMGDH, DMTN, DNA2, DNAH9, DNAI1, DNAJB2, DNASE1L3, DNASE2B, DNHD1,
DNM2, DOCK4, DOCK5, DOHH, DOK1, DONSON, DOP1A, DPH5-DT, DPP8, DST, DTL, DUSP13B, DUSP14, DUSP21, DVL2, DYNC1I2, DYNC1LI1, DYNLRB2, DYSF, E2F6, ECI2, EDC4, EDDM13, EEA1, EED,
EEF1AKMT3, EFCAB7, EFHD2, EFL1, EGF, EGLN3, EHD1, EHD4, EHF, EHHADH-AS1, EHMT1, EIF2AK3, EIF3A, EIF3B, EIF4A1P4, EIF4A3, EIF6, ELAPOR1, ELAVL1, ELF2, ELMO1, EMC1-AS1, EMC4, EMG1, EMG1-1,
ENAM, ENO1, ENPP3, ENSG00000018607, ENSG00000103832, ENSG00000108442, ENSG00000124224, ENSG00000132204, ENSG00000145391, ENSG00000156273, ENSG00000171483, ENSG00000175779, ENSG00000176912, ENSG00000179038, ENSG00000179362, ENSG00000184220, ENSG00000187762, ENSG00000188477, ENSG00000197099, ENSG00000197536, ENSG00000197670, ENSG00000197912, ENSG00000197943, ENSG00000198948, ENSG00000204529,
ENSG00000213028, ENSG00000213033, ENSG00000213228, ENSG00000213433, ENSG00000213561, ENSG00000214145, ENSG00000214900, ENSG00000215283, ENSG00000217566, ENSG00000220378, ENSG00000223402, ENSG00000223546, ENSG00000223562, ENSG00000223631, ENSG00000223867, ENSG00000223899, ENSG00000223910, ENSG00000224063, ENSG00000224493, ENSG00000224616, ENSG00000224620, ENSG00000224897, ENSG00000225039, ENSG00000225226, ENSG00000225448,
ENSG00000225511, ENSG00000225652, ENSG00000225742, ENSG00000225760, ENSG00000226036, ENSG00000226220, ENSG00000226427, ENSG00000226756, ENSG00000226803, ENSG00000226808, ENSG00000226986, ENSG00000227175, ENSG00000227198, ENSG00000227775, ENSG00000227813, ENSG00000228111, ENSG00000228167, ENSG00000228175, ENSG00000228286, ENSG00000228327, ENSG00000229048, ENSG00000229152, ENSG00000229204, ENSG00000229365, ENSG00000229386,
ENSG00000229647, ENSG00000229999, ENSG00000230092, ENSG00000230249, ENSG00000230256, ENSG00000230312, ENSG00000230385, ENSG00000230485, ENSG00000230647, ENSG00000230710, ENSG00000231210, ENSG00000231328, ENSG00000231471, ENSG00000231513, ENSG00000231547, ENSG00000231743, ENSG00000231747, ENSG00000231758, ENSG00000232229, ENSG00000232493, ENSG00000232756, ENSG00000232912, ENSG00000232947, ENSG00000233098, ENSG00000233396,
ENSG00000233806, ENSG00000233858, ENSG00000234119, ENSG00000234518, ENSG00000234565, ENSG00000234695, ENSG00000235035, ENSG00000235319, ENSG00000235354, ENSG00000235494, ENSG00000235497, ENSG00000235549, ENSG00000235617, ENSG00000235629, ENSG00000235665, ENSG00000235685, ENSG00000235967, ENSG00000236240, ENSG00000236445, ENSG00000236591, ENSG00000236681, ENSG00000236712, ENSG00000236877, ENSG00000237118, ENSG00000237154,
ENSG00000237193, ENSG00000237352, ENSG00000237643, ENSG00000237747, ENSG00000237945, ENSG00000237982, ENSG00000238755, ENSG00000240520, ENSG00000240708, ENSG00000241913, ENSG00000241991, ENSG00000242162, ENSG00000242267, ENSG00000243193, ENSG00000243280, ENSG00000244039, ENSG00000244479, ENSG00000244490, ENSG00000244879, ENSG00000245059, ENSG00000245322, ENSG00000245552, ENSG00000246250, ENSG00000246263, ENSG00000247570,
ENSG00000249069, ENSG00000249288, ENSG00000249293, ENSG00000249307, ENSG00000249738, ENSG00000249776, ENSG00000250636, ENSG00000250762, ENSG00000250984, ENSG00000251003, ENSG00000252408, ENSG00000253198, ENSG00000253227, ENSG00000253320, ENSG00000253428, ENSG00000253455, ENSG00000253483, ENSG00000253546, ENSG00000253618, ENSG00000253779, ENSG00000253817, ENSG00000253819, ENSG00000253981, ENSG00000254119, ENSG00000254120,
ENSG00000254308, ENSG00000254680, ENSG00000254879, ENSG00000255027, ENSG00000255257, ENSG00000255663, ENSG00000255968, ENSG00000256514, ENSG00000256552, ENSG00000256803, ENSG00000256966, ENSG00000257065, ENSG00000257402, ENSG00000258017, ENSG00000258101, ENSG00000258120, ENSG00000258629, ENSG00000258689, ENSG00000258711, ENSG00000258955, ENSG00000258999, ENSG00000259084, ENSG00000259265, ENSG00000259285, ENSG00000259315,
ENSG00000259404, ENSG00000259775, ENSG00000259899, ENSG00000260156, ENSG00000261574, ENSG00000261645, ENSG00000262352, ENSG00000262495, ENSG00000263370, ENSG00000264057, ENSG00000264176, ENSG00000265451, ENSG00000265453, ENSG00000266304, ENSG00000266913, ENSG00000267359, ENSG00000267452, ENSG00000267518, ENSG00000267533, ENSG00000267733, ENSG00000267990, ENSG00000268784, ENSG00000268804, ENSG00000269514, ENSG00000269637,
ENSG00000270160, ENSG00000270255, ENSG00000270708, ENSG00000270781, ENSG00000270868, ENSG00000271157, ENSG00000271361, ENSG00000271609, ENSG00000271616, ENSG00000271779, ENSG00000272400, ENSG00000272556, ENSG00000272645, ENSG00000272865, ENSG00000273851, ENSG00000274446, ENSG00000274755, ENSG00000274760, ENSG00000274823, ENSG00000275320, ENSG00000275419, ENSG00000275634, ENSG00000275958, ENSG00000276388, ENSG00000276397,
ENSG00000276673, ENSG00000276805, ENSG00000277967, ENSG00000278400, ENSG00000278587, ENSG00000278862, ENSG00000278944, ENSG00000278951, ENSG00000278991, ENSG00000278999, ENSG00000279048, ENSG00000279164, ENSG00000279283, ENSG00000279320, ENSG00000279322, ENSG00000279363, ENSG00000279378, ENSG00000279428, ENSG00000279485, ENSG00000279570, ENSG00000279600, ENSG00000279713, ENSG00000279744, ENSG00000279758, ENSG00000280010,
ENSG00000280129, ENSG00000280304, ENSG00000280607, ENSG00000282682, ENSG00000282988, ENSG00000283142, ENSG00000283147, ENSG00000283253, ENSG00000283402, ENSG00000283553, ENSG00000283625, ENTPD7, EPB41, EPC2, EPDR1, EPHX2, EPM2AIP1, EPS15L1, EPS8, EPSTI1, ERC1, ERCC1, ERI2, ERMAP, ETV4,
ETV5, EVI5, EWSR1, EXOC4, EXOSC4, EXTL3, FAH, FAM117A, FAM13A, FAM149A, FAM149DP, FAM161B, FAM168B, FAM184A, FAM219A, FAM227A, FAM47E, FAM81B, FAM9B, FANK1, FASTKD1, FASTKD4, FASTKD5, FBXL13, FBXO3,
FBXO4, FCGRT, FCRLB, FECH, FER1L4, FERMT3, FGF11, FHL2, FIRRM, FKBP9, FLG-AS1, FLJ46284, FLNB, FMC1, FMC1-LUC7L2, FN1, FNDC3B, FOS, FOXO3, FRMD6, FTCD, FTSJ3, FTX, FUT1, FYN,
G3BP1, GABARAPL1, GABPB2, GABRB3, GABRR3, GADD45A, GADD45G, GALNT11, GALNT16, GARS1, GATAD2A, GBE1, GBP2, GBP6, GCC2, GCK, GCLM, GCNT2, GDI2, GDPD5, GFM1, GHRL, GIPC2, GJA1, GLA,
GLB1L2, GLG1, GLIPR1L2, GLS, GMDS, GMFB, GNA12, GNAL, GNB1L, GNG4, GOLGA7, GOT2, GP6, GPC5, GPI, GPNMB, GPR146, GPR148, GPRC5C, GPRIN2, GPSM3, GPX2, GRAMD1B, GRB2, GREB1,
GRIK1-AS3, GSDMC, GSDME, GSTA1, GSTA2, GSTA4, GSTM4, GSTO1, GSTP1, GTF2F1, GTF2I, GTF3C1, GUSB, GYG1, GZF1, H2AC11, H2AC6, H2AC7, H2BC11, H4C16, H4C3, H4C8, HACE1, HAO2, HAO2-IT1,
HAUS4, HCG25, HDAC4, HDIP1, HECTD1, HELB, HEPH, HGD, HIF1A, HIVEP3, HK1, HK3, HLA-DPB1, HLA-E, HM13, HMBS, HMGB1P31, HMGB3P10, HMGN5, HNRNPD, HNRNPH2, HNRNPU, HOMER1, HOMER2, HOXB3,
HOXB7, HOXB9, HPX, HRC, HS1BP3, HS6ST2, HSD17B3-AS1, HSD17B4, HSP90AB1, HSP90B2P, HSPB3, HTATIP2, HYAL3, IFI16, IFI44L, IFRD1, IFT172, IFT46, IFT88, IFTAP, IGF1R, IGF2BP3, IGFBP4, IGFL2-AS1, IKBKE,
IKBKG, IL10, IL15RA, IL1R1, IL6, IL9, IMPG1, INO80, INSIG2, INTS10, INTS7, IQCF1, IQCF2, IQCH-AS1, IQGAP1, IRF2BP2, ISCA2, ISCU, ITFG1, ITFG2, ITGA9-AS1, ITGAL, ITGB5, ITPR1, IVNS1ABP,
JAML, JPH4, JPT1, KANK1, KAT2B, KATNB1, KAZN, KBTBD2, KCNH2, KCNIP2, KCNMB4, KCNN3, KCTD14, KDM2A, KDM2B, KEAP1, KEL, KHDC4, KIAA0319L, KIDINS220, KLC1, KLF2-DT, KLHDC8A, KMT2D, KMT5A,
KMT5B, KPNB1, KRT10, KRT18P65, KRT6C, KRT8, KRTAP12-1, KRTAP2-4, KRTCAP3, KTN1, LAMA3, LAMC1, LAMTOR4, LAP3P1, LAP3P2, LARP1, LBR, LDHB, LDLRAP1, LEMD1, LENG8, LGALS8, LGALS8-AS1, LIMA1, LIMD1,
LIN54, LINC00242, LINC00339, LINC00343, LINC00383, LINC00426, LINC00466, LINC00504, LINC00607, LINC00624, LINC00836, LINC00862, LINC00964, LINC01029, LINC01031, LINC01089, LINC01098, LINC01258, LINC01270, LINC01275, LINC01287, LINC01300, LINC01339, LINC01353, LINC01398,
LINC01409, LINC01484, LINC01485, LINC01504, LINC01511, LINC01555, LINC01558, LINC01562, LINC01585, LINC01623, LINC01700, LINC01732, LINC01829, LINC01888, LINC01907, LINC01914, LINC01925, LINC01929, LINC01931, LINC02018, LINC02037, LINC02052, LINC02057, LINC02141, LINC02159,
LINC02200, LINC02377, LINC02420, LINC02511, LINC02535, LINC02561, LINC02608, LINC02846, LINC02863, LINC02870, LINC03140, LIPM, LMBR1, LMNA, LNP1, LOC100128674, LOC100129344, LOC100129844, LOC100287148, LOC100419046, LOC100419318, LOC100420122, LOC100422188, LOC101928628, LOC101928893,
LOC101929372, LOC101929460, LOC101929532, LOC102723305, LOC105372703, LOC105373314, LOC105373418, LOC105374989, LOC105375233, LOC105375743, LOC105379327, LOC107984195, LOC107984948, LOC107986453, LOC124900217, LOC124900297, LOC124900311, LOC124900322, LOC124900332, LOC124900476, LOC124900516, LOC124901168, LOC124902108, LOC124902453, LOC124902847,
LOC124903372, LOC124904154, LOC124904631, LOC124904965, LOC124905134, LOC124909496, LOC127814295, LOC196469, LOC388282, LOC791091, LOC93429, LONRF1, LOXL3, LRIG2, LRP1, LRP1B, LRP8, LRRC41, LRRC47, LRRC51, LRRC8B, LRRFIP2, LRRK2, LRRTM3, LSM8,
LTA4H, LTAP1, LTBP1, LTBP4, LUC7L, LUCAT1, LUZP1, LUZP4P1, LY96, LYN, LYPLA1, LYRM7, LYRM9, LYSMD3, MACO1, MAD1L1, MAFG, MAK16, MAN2A2, MANF, MAP1LC3B2, MAP3K4, MAP3K7CL, MAP4, MAPK13,
MAPK6, MAPRE2, MAPT, MARF1, MARS2, MARVELD2, MARVELD3, MAS1L, MATN1-AS1, MATN2, MBD2, MBD5, MBP, MCM2, MCMBP, MDC1, MDM2, ME1, MED13, MED15, MED16, MED20, MED8, MEF2C, MEF2C-AS1,
MEIKIN, MEIS2, Metazoa_SRP, METTL3, METTL9, MFSD11, MFSD2B, MFSD6, MGST3, MIDEAS, MILIP, MIR106B, MIR1296, MIR142HG, MIR200CHG, MIR22HG, MIR25, MIR30C1, MIR3122, MIR3198-1, MIR3688-2, MIR3926-2, MIR4252, MIR4271, MIR4435-1,
MIR4435-2, MIR4435-2HG, MIR4458HG, MIR4531, MIR4710, MIR4727, MIR4766, MIR5188, MIR548Q, MIR548XHG, MIR5700, MIR5706, MIR580, MIR584, MIR8088, MIR93, MITD1, MKLN1, MLANA, MLH1, MLLT10, MME, MMP9, MPHOSPH8, MPRIP,
MPZ, MR1, MRC2, MRO, MRPL24, MRPL35, MRPL46, MRPL48, MRPS21, MRPS27, MSANTD3, MSI2, MSRA, MSRB1, MTA3, MTCO1P15, MTCO1P18, MTCO1P28, MTCO1P39, MTCO1P55, MTCO1P58, MTCO1P7, MTCO3P21, MTCP1, MTMR2,
MTMR3, MTMR4, MTND3P21, MTND5P23, MTND5P24, MTND5P27, MTND5P30, MTND5P32, MTND5P33, MYADM, MYBPHL, MYEOV, MYG1, MYH7B, MYH9, MYO3B-AS1, MYO7B, MYOT, MYPN, NAA10, NAA80, NADK, NADSYN1, NAP1L4, NAT10,
NBEAL1, NBEAP2, NBN, NCAM1, NCAN, NCKAP1L, NCLN, NCOR1, NDRG4, NDUFAF4, NDUFS8, NECAB2, NEDD1, NEDD4L, NEK4, NF1, NFE2L1, NFE2L2, NFE2L3, NFE4, NHLRC2, NID2, NKAIN4, NKD2, NKIRAS2,
NLK, NLRC5, NLRP1, NLRP11, NLRP4, NME8, NMRAL2P, NOL3, NORAD, NOS3, NPL, NPM1P30, NQO1, NQO1-DT, NR1I2, NR2C1, NR2F2-AS1, NR6A1, NRDC, NREP, NRG4, NSA2, NSD3, NSMAF, NUBPL,
NUDT13, NUDT5, NUF2, NUMBL, NUP214, NUP42, NUP43, NUP50, NVL, NXPE3, NYX, OASL2P, OAT, OGFOD2, ONECUT2, OPA1, OPA3, OPLAH, OR10X1, OR11H6, OR2F2, OR4K17, ORMDL1P1, OSBP2, OSGIN1,
OTOF, OXCT1, OXSM, P2RX6, P2RY1, P2RY6, P3H3, PADI4, PAK1, PAPSS2, PAQR5, PARD3B, PARN, PART1, PATJ, PAX6, PAX8, PAX9, PBLD, PBRM1, PCAT19, PCBP1-AS1, PCDH12, PCDH9, PCDHB16,
PCGF5, PCIF1, PCLO, PCNP, PCNX4, PCOLCE2, PCYOX1L, PCYT1A, PCYT1B, PDCD6IPP2, PDCL, PDE11A, PDE4A, PDE4D, PDGFB, PDHX, PDIA6, PDLIM5, PEX6, PFN2, PGCKA1, PHACTR2, PHB2, PHC3, PHKB,
PHTF1, PI4K2A, PIAS2, PIK3R1, PIP4P1, PIR, PISD, PITHD1, PKD1L2, PKIG, PLA2G4E-AS1, PLA2G6, PLA2R1, PLAAT3, PLAGL2, PLD3, PLEKHB2, PLEKHG1, PLEKHG3, PLEKHM1, PLIN1, PLOD2, PLXDC1, PLXNC1-AS1, PMFBP1,
PNKD, PNLIP, PNPLA1, POLB, POLE2, POLI, POLR3E, POP4, POPDC3, POR, POU2F1, POU6F2, PPAN, PPARA, PPHLN1, PPIE, PPP1R14D, PPP1R15A, PPP1R18, PPP2R2A, PPP2R5B, PPP2R5C, PPP2R5E, PPP4R1, PPT1,
PPT2, PPT2-EGFL8, PRDM1, PRDX1, PRDX5, PRECSIT, PRG3, PRKAG1, PROSER3, PRPF18, PRPF19, PRPF38A, PRPF40B, PRPSAP1, PRR14L, PRR5, PRSS23, PRSS55, PSAP, PSKH2, PSMA3, PSMA4, PSMA5, PSMA6, PSMB5,
PSMB6, PSMC1, PSMC2, PSMC3, PSMC5, PSMD11, PSMD14, PSMD14-DT, PSMD3, PSMD4, PSMD7-DT, PSMD9, PTGES3, PTGR3, PTK2, PTP4A2, PTPN22, PTPRC, PURB, PVT1, PYGL, QSER1, R3HDM2, R3HDML-AS1, RAB18,
RAB30, RAB31, RAB33B, RAB4A, RAB5IF, RAB6A, RABEP2, RABEPK, RABGAP1L, RABGGTA, RABGGTB, RACGAP1, RAD52, RAET1E-AS1, RALGAPA1, RALY, RAP1GAP2, RAPGEF2, RAPGEF3, RARS1, RASAL1, RASAL3, RASSF2, RBBP4, RBFA,
RBFOX1, RBL1, RBM12B, RBM12B-DT, RBM17, RBM27, RBM27-POU4F3, RBM41, RBM7, RBMXL3, RBPJL, RCOR3, RELN, REPS1, RERE, RESF1, RETREG1, RFC2, RFC5, RFESD, RFFL, RFWD3, RFX8, RGS20, RGS3,
RGS5, RHBDD3, RHCE, RHEB, RHOBTB1, RHOBTB3, RHOF, RIPOR3, RMC1, RMDN3, RMI2, RMP24P1, RN7SK, RN7SKP116, RN7SKP123, RN7SKP168, RN7SKP192, RN7SKP35, RN7SKP37, RN7SL174P, RN7SL282P, RN7SL296P, RN7SL304P, RN7SL326P, RN7SL371P,
RN7SL408P, RN7SL541P, RN7SL633P, RN7SL672P, RN7SL97P, RNA5SP122, RNA5SP222, RNA5SP344, RNA5SP44, RNA5SP493, RNA5SP531, RNA5SP68, RNA5SP90, RNASEH2B, RNF10, RNF11, RNF130, RNF135, RNF139, RNF145, RNF212B, RNF213, RNF5, RNU1-62P, RNU2-30P,
RNU2-56P, RNU4ATAC12P, RNU5A-8P, RNU5D-1, RNU6-1, RNU6-1091P, RNU6-1137P, RNU6-1145P, RNU6-1196P, RNU6-1238P, RNU6-1240P, RNU6-1245P, RNU6-135P, RNU6-137P, RNU6-140P, RNU6-169P, RNU6-199P, RNU6-2, RNU6-218P, RNU6-271P, RNU6-29P, RNU6-321P, RNU6-323P, RNU6-34P, RNU6-370P,
RNU6-416P, RNU6-444P, RNU6-44P, RNU6-535P, RNU6-652P, RNU6-667P, RNU6-743P, RNU6-746P, RNU6-792P, RNU6-8, RNU6-889P, RNU6-9, RNU6-918P, RNU6-950P, RNU6-951P, RNU7-149P, RNU7-55P, RNVU1-14, RNVU1-19, RNVU1-27, RNVU1-2A, RNVU1-31, RNVU1-6, RNVU1-7, ROPN1L,
ROR2, RP1, RPAP3, RPL12P8, RPL13A, RPL13AP21, RPL18P10, RPL21P96, RPL23AP56, RPL31P22, RPL36P10, RPL5P24, RPL6P25, RPL7AP37, RPL7AP47, RPL7AP82, RPLP1P10, RPS14P6, RPS15AP6, RPS17P10, RPS6KA1, RPS6KB1, RPS8, RPSAP28, RPSAP65,
RREB1, RRM1, RSRC1, RSRC2, RTCA, RTL10, RTN4, RTRAF, RUBCNL, S100A2, S100Z, SACK1E, SAMM50, SAMSN1, SAXO5, SBNO1, SCAND1, SCARNA16, SCARNA18B, SCARNA21B, SCN2A, SCN8A, SCN9A, SCPEP1, SDHAP2,
SDS, SEC14L1, SEC24A, SEC24C, SEC61B, SECISBP2, SEL1L3, SELE, SELENOK, SELENOP, SELL, SEM1, SEMA4C, SENP7, SEPTIN11, SEPTIN7P13, SEPTIN7P9, SETD3, SETD5, SF3B3, SFXN5, SGK2, SGMS1, SH2D2A, SH2D6,
SH3BP4, SH3BP5, SH3TC1, SH3TC2-DT, SHARPIN, SHKBP1, SHLD2, SHPRH, SIGLECL1, SIPA1L1, SKAP2, SKIDA1, SKP1, SKP2, SLC12A6, SLC12A8, SLC13A4, SLC16A6, SLC22A23, SLC24A3-AS1, SLC25A48, SLC26A1, SLC26A9, SLC27A1, SLC2A2,
SLC2A8, SLC30A5, SLC34A3, SLC35A3, SLC35B2, SLC35G2, SLC36A4, SLC37A4, SLC38A10, SLC38A4-AS1, SLC38A6, SLC38A9, SLC39A13, SLC3A2, SLC41A1, SLC41A2, SLC44A1, SLC48A1, SLC4A4, SLC6A12, SLC6A6, SLC7A11, SLC7A8, SLC8B1, SLC9C1,
SLC9C2, SLCO1B3, SLCO1B3-SLCO1B7, SLCO2B1, SLFN12, SLMAP, SLTM, SMARCD3, SMARCE1P5, SMCO4, SMG1, SMIM20, SMIM3, SMNP, SMOC1, SMPD4, SMYD3, SNAPC5, SNF8, SNHG20, SNHG21, SNORA11G, SNORA33, SNORA58B, SNORA80B,
SNORD100, SNORD105, SNORD12, SNORD12B, SNORD12C, SNORD19B, SNORD19C, SNORD32A, SNORD45C, SNORD55, SNORD96B, SNU13, SNX2, SNX24, SNX29P2, SNX5, SNX8, SORD2P, SORT1, SOS1, SOX13, SOX6, SPART, SPART-AS1, SPATA2,
SPDYA, SPG11, SPIN1, SPOPL, SPP1, SPPL2A, SPRTN, SPTA1, SPTAN1, SPTBN2, SQSTM1, SRBD1, SRD5A3, SRD5A3-AS1, SREBF1, SREBF2, SRGAP2, SRGAP2-AS1, SRGAP3, SRI, SRP54, SRPK1, SRPK2, SRPX2, SRRM1,
SRRM2-AS1, SRSF11, SRSF2, SSR1, SSR3, SSX1, ST3GAL5, STARD9, STAT1, STAT4-AS1, STAT6, STK3, STK40, STON2, STPG1, STRIP1, STRN4, STX17, STX1A, STX2, STX7, STXBP1, STYK1, SULT1A1, SULT1A2,
SULT2B1, SUN1, SYNCRIPP1, SYNPO, SYNRG, SYT17, SYTL2, SZT2, TAAR9, TACC1, TACC2, TACR2, TAFA2, TALDO1, TAMALIN, TANC1, TANGO6, TARS1, TAS2R2, TAT, TBC1D14, TBC1D15, TBC1D20, TBC1D22B, TBCD,
TBL1X, TBL1XR1, TBXAS1, TCEANC, TCF12, TCF4, TCTN1, TDH, TDP2, TDRD9, TEAD1, TEC, TEKT5, TENM4, TENT5C, TENT5C-DT, TERF1, TEX11, TEX19, TEX50, TFE3, TFPI2, TGFB2, TGFBR3, TGIF1,
TGOLN2, THAP12, THUMPD3-AS1, TIALD, TIGD7, TINAGL1, TJP2, TK2, TKT, TLN2, TM2D2, TM2D3, TM9SF4, TMC1, TMCC2, TMED4, TMEFF2, TMEM106A, TMEM107, TMEM116, TMEM138, TMEM14B, TMEM150B, TMEM167A, TMEM18,
TMEM209, TMEM218, TMEM243, TMEM259, TMEM37, TMEM40, TMEM44, TMEM45B, TMIGD3, TMPOP2, TMSB4X, TMX3, TNFAIP3, TNFRSF21, TNFRSF8, TNFSF9, TNRC18, TNRC6B, TNS1, TOMM22P6, TOMM5, TOP1MT, TPD52L1, TPM4, TPRA1,
TPRXL, TPSG1, TRAF4, TRAFD1, TRAJ5, TRAPPC8, TRBV27, TRBV29-1, TRBV29OR9-2, TREML4, TREX1, TRHR, TRIM16L, TRIM27, TRIM38, TRIM47, TRIM67, TRIM69, TRIP13, TRIP6, TRMT1, TRMT112, TRMT5, TRO, TRPV2,
TRUB2, TSC22D1, TSSK4, TTC17, TTC22, TTC3, TTC39A, TTI2, TTLL1, TTLL4, TTR, TUBA1B, TUBA3FP, TUBA4A, TUBA4B, TUBB, TUBB1, TUBGCP3, TVP23B, TWF1, TXN, TXNDC15, TXNIP, TXNRD1, U3,
UACA, UBAP2L, UBASH3A, UBC, UBE2E3, UBE2Z, UBE3D, UBE4B, UBL5P4, UBOX5, UBR3, UBR4, UBXN8, UGGT1, UGT8, UNKL, UPF3A, UQCRH, UROS, USP10, USP14, USP24, USP3, USP32P1, USP47,
USP48, USP7-AS1, UTP11, UTRN, VAT1, VCP, VCPIP1, VDAC2, VDR, VEZT, VILL, VIM, VIM-AS1, VIPR2, VMP1, VPS8, VRK2, VSIG1, VSTM5, VTRNA1-1, VTRNA1-2, VWA7, WASHC4, WDR1, WDR36,
WDR41, WDR59, WDR81, WIPF1, WRAP53, WRN, WSCD1, WWOX, WWP2, WWTR1, XIST, XPOTP1, YAP1, YJU2B, YPEL5, YWHAG, YWHAQ, YWHAZ, YY1AP1, Y_RNA, Z82244.2, Z97652.1, Z98749.1, Z99943.1, ZBTB14,
ZBTB17, ZBTB20, ZBTB38, ZBTB48, ZC2HC1C, ZDHHC13, ZDHHC2, ZEB2, ZFAS1, ZFAT, ZFPM2, ZHX2, ZKSCAN8P2, ZMIZ1-AS1, ZMYND8, ZNF143, ZNF204P, ZNF24, ZNF263, ZNF277-AS1, ZNF3, ZNF326, ZNF335, ZNF484, ZNF541,
ZNF705A, ZNF767P, ZNF770, ZNF84, ZNF862, ZNFX1, ZNRF3-AS1, ZRANB2-DT, ZSCAN30, ZSCAN31
